Organism: Homo sapiens
Source: Harmonizome dataset GO Molecular Function Annotations 2015
Set type: molecular function

Genes (18):
- CYTH1 (cytohesin 1)
- PSD4 (pleckstrin and Sec7 domain containing 4)
- PSD2 (pleckstrin and Sec7 domain containing 2)
- IQSEC2 (IQ motif and Sec7 domain ArfGEF 2)
- GBF1 (golgi brefeldin A resistant guanine nucleotide exchange factor 1)
- ARFGEF1 (ARF guanine nucleotide exchange factor 1)
- ARFGEF2 (ARF guanine nucleotide exchange factor 2)
- CYTH3 (cytohesin 3)
- ARFGEF3 (ARFGEF family member 3)
- HERC1 (HECT and RLD domain containing E3 ubiquitin protein ligase family member 1)
- PSD3 (pleckstrin and Sec7 domain containing 3)
- IQSEC3 (IQ motif and Sec7 domain ArfGEF 3)
- FBXO8 (F-box protein 8)
- PSD (pleckstrin and Sec7 domain containing)
- CYTH4 (cytohesin 4)
- MON2 (MON2 regulator of endosome-to-Golgi trafficking)
- IQSEC1 (IQ motif and Sec7 domain ArfGEF 1)
- CYTH2 (cytohesin 2)

Gene set: arf guanyl-nucleotide exchange factor activity
Stimulates the exchange of guanyl nucleotides associated with the GTPase ARF. Under normal cellular physiological conditions, the concentration of GTP is higher than that of GDP, favoring the replacement of GDP by GTP in association with the GTPase. (Gene Ontology, GO_0005086)
Link: http://amigo.geneontology.org/amigo/term/GO:0005086
